axonemal basal plate (GO:0097541)
Homo sapiens, miEAA, GO Annotations indirect mature

microRNAs (20):
hsa-miR-411-5p, hsa-miR-6893-3p, hsa-miR-4290, hsa-miR-4716-5p, hsa-miR-1976, hsa-miR-6832-5p, hsa-miR-370-3p, hsa-miR-193b-5p, hsa-miR-1303, hsa-miR-483-5p, hsa-miR-1470, hsa-miR-1265, hsa-miR-122-3p, hsa-miR-4279, hsa-miR-197-3p, hsa-miR-3977, hsa-miR-2392, hsa-miR-6755-3p, hsa-miR-3157-5p, hsa-miR-8078
